Set: PMC2866657-pone.0010547.s003.xls-ESE3 corr-Genes Correlated Anticorrelated To ESE3 EHF
Species: Homo sapiens
Database: Enrichr library Rummagene transcription factors
Study: PMC2866657
Set type: gene sets mined from supplementary tables of open-access papers
Resource: https://rummagene.com/

Genes (1314):
CA12, PLK3, NR2F6, DUSP1, VPS26A, BCCIP, TSPAN15, CRK, GATA3, CHMP5, AMY1C, DSP, MEF2C, CHMP2B, RAB23, PDE7A, ZFP36, RAB40B, CHMP4B, BTAF1, TAGLN, AKT1, ATF3, HIPK2, LILRA1,
CUL5, CRYGD, PRKAB1, ZNF718, CBR4, ARL13B, C1QA, ZNF148, H3-3A, TSNAXIP1, AHSA1, ZNF90, CCL4L2, PPP1CA, MYL2, GSR, ELOF1, ENAH, EDIL3, NDUFA5, NONO, ZMAT3, MAVS, GNG4, NBN,
STX7, CD46, SLC16A9, IDH1, KLK1, ATP1B3, SSPN, TRIM2, CCND2, CACNA2D3, KLF9, APOBEC3G, TOMM70, RRAGC, LCORL, HOXA5, PIM1, PGM2L1, TXLNB, LIMS1, TTLL5, H2AX, DLG1, P4HB, BZW1,
P2RY1, PSMB8, WSB1, SLC4A4, IPO11, ROCK1, APOC1, SULT1B1, GABARAP, ABCE1, TMEM254, SNURF, GCM1, ANKRD22, SDHA, TMED9, MLLT10, ITGA1, ZFP64, CIRBP, TMTC1, TMEM87B, UBR7, WDR82, SDK1,
SMAD4, FSIP2, PPIA, FCGR3A, UFM1, SUGP2, ABCC4, LRIF1, ZNF395, KIDINS220, RTN4, PLXNB2, BLOC1S6, XPO1, SP5, SLC1A1, SNX12, ATP6AP2, WBP2, SCARB2, ZNF679, SLC39A8, KIR3DL3, GALR3, MAP1LC3B,
CAPZB, UGCG, TNFSF10, FLOT1, PRKCI, HMGN2, TMEM130, MRFAP1, MAP3K2, TUBB4B, NFKBIZ, GOLM2, FBXO9, FTHL17, MTHFD2L, CRIP1, GPR160, MACROD2, FCGR2C, PCBP2, KIR2DL5A, RAB3B, ZNF729, SFRP1, RANBP2,
KIR3DL2, ATM, UPK3A, PHF5A, CDK11B, XPOT, ABHD17B, RALBP1, FAM216A, VBP1, PYHIN1, PTOV1, PDE8A, BRDT, CERT1, PRKAG1, CYP39A1, SYNE1, BUB3, PTN, PLCE1, ERGIC2, DZIP1L, MTSS1, SPAG7,
KCNMB4, TMPRSS2, CBR3, PICALM, SLC35E1, TOB1, SEC62, LY96, LGMN, IFNG, ITGAX, UGDH, TBL1XR1, RIGI, SLC25A37, ZNF880, RIOK3, KLHL27, TIAM2, PSD3, CD164, SERINC2, ADI1, FGF13, KIR3DP1,
XRCC6, NCKAP1L, CTDSP2, ZNF99, ELAVL1, PDAP1, ENO1, ZNF484, CRYL1, KCTD20, PGAM1, CIB4, POLK, SEC61G, MLF1, ZNF506, LMTK1, CD28, RPF2, FHL1, MMP19, STAG2, BTBD7, CRISPLD2, NUDT15,
CROT, FCGR1A, PPP1R7, GLI2, LSP1, LILRB5, SELENOT, ITPR2, RBL2, CYP27A1, DCDC2, WDFY1, SORCS2, POGZ, SMN2, TRIM24, SLC15A3, MEI1, MCM9, VGLL4, STK33, TCF4, SIX1, CRTAP, H2AC18,
INF2, LDLR, MND1, MAT2A, TXNRD1, LAIR2, NIN, H2BC13, MS4A4A, ZFP90, VEZF1, ZNF532, ZBTB16, SNX1, RPL7L1, ARFGAP2, GSTT1, TRAF5, PLAC8, FRZB, ODAD2, DEGS1, BOC, ATP6V0E1, SAV1,
ZNF319, KIF16B, AMD1, CLINT1, NCOA4, CD69, DUSP6, SEC16A, FANCC, FCGR2B, UNC119, GIMAP1, TSC22D2, SPTSSB, PLPBP, PROCR, SMIM19, SLC44A4, PSMC2, OXR1, AKAP12, SGK3, AREG, RAB2A, KIR2DP1,
MYO1C, SETD5, SLC35A5, FOXN3, ANGEL2, BST2, THSD4, RAB8A, HAUS3, BCAT1, TGFBI, ATP2B1, H2AC8, ZNF22, PRSS23, REG1B, CCDC88B, PRRX1, ATP5F1B, TYROBP, HTRA3, RHOC, ZNRF3, RAB40AL, TSPAN5,
RAPGEF5, SSX2IP, SCAF4, SMN1, PGAM4, SCYL1, IFI30, DNAJB6, PTPRF, APOLD1, EIF3I, FCGR3B, CXCL2, GALE, RSPRY1, SNRPB, GAL, TBC1D5, CCDC107, SLC39A7, ZNF24, GALNT13, FTH1P19, SARAF, GZMA,
DDX49, SNCA, ACTN4, CEP68, RFX6, SLC39A10, CAPZA2, ZNF716, FOXC1, SULF2, GPR183, GNPTAB, CANX, RNASE4, SULT1C2, RAB1A, CCAR2, GPSM1, PRKDC, CCL3L1, SYNJ2BP, MAFB, ARHGEF12, PRKCSH, MAT2B,
CENPN, ROBO1, ZNF732, SLC26A2, ARHGDIB, ADRA2A, SIAH2, EMP1, ZNF91, ANKRD11, CSF1R, WWC1, PGRMC1, DUSP3, ASB8, EZH2, ATP2C2, BTG2, MAP6, DNAJC3, RBPMS2, PRDX1, CCL3, CREB1, RAC1,
PRKAR1A, TLE2, TRAF3IP3, PBX3, MLEC, PTGER4, RGS5, ZNF208, LIMK1, TSPAN7, APPL2, ASXL2, H3-5, MS4A4E, RAI2, MRAS, SFXN4, PHIP, NR2F2, CRBN, GATA5, DDX24, BRD2, IL4I1, CCDC50,
HMGB1, EPSTI1, IRF9, XPNPEP1, ARHGAP6, FGD4, SEC23A, MPPED2, USP33, HSPG2, GLCCI1, CD177, MRFAP1L1, RABEP1, MS4A6A, AP1B1, ABCC1, GMPPB, FEZF1, PDIA6, YWHAQ, OR52N5, KAT6A, OLFM4, PARL,
TCIM, PCDH11X, PIK3R1, TAX1BP3, EFCC1, CD74, CDK17, CHRDL2, KL, TXLNA, SNTB2, BIVM, KMT2E, SLC13A3, SSNA1, PLAGL1, PKIG, JUNB, EIF4G1, TMTC2, ADSS2, TOP1, ISL1, RBFOX2, RUNX1T1,
SAMHD1, SC5D, LCP2, SATB1, DEFB125, PSMD10, SEMA3C, CYP51A1, ZBTB20, TRPC4, NAGK, FAM43A, VAMP1, FOSB, STAT3, RXRA, KARS1, ZNF728, PPP6R3, SRI, CCNT2, PTEN, SMPD1, LDAF1, HIGD1A,
PEMT, PRKAG2, RABGAP1L, VPS4B, EML1, HLTF, PTPA, FADS1, ZDHHC9, PIP, CCT6A, CAMK2N1, ZBTB38, EIF3F, NECAP1, STARD8, SLC39A6, BEST1, ADRB2, RAVER2, RAB18, SDHD, TSC22D3, NCAPG, CFI,
AKAP10, COMMD4, CAPS2, NR4A1, PPFIBP1, NAA50, MORF4L1, ARSK, SFT2D1, SS18, SACM1L, ZNF791, RSRC1, COX16, ADNP2, CLEC12A, FNBP4, TVP23B, SRSF2, FCGR2A, MS4A6E, ADCY2, AZGP1, CENPU, PPA1,
NT5C2, PIK3C2A, MOAP1, GFOD1, QKI, IFT74, HACD2, ZNF490, ARMC3, SCPEP1, TVP23C-CDRT4, NUF2, CASP6, OSBP, ASAH1, MANSC1, HSD17B11, SRC, RFXAP, EPHA3, TMEM168, H3C13, SENP7, CREG1, SULT2B1,
SOAT1, TSPYL2, ADM, ZNF644, CCN1, EXPH5, KMT2C, H3C15, PJA2, MYO7A, SUN1, TEX29, ZNF486, ZNF735, CCDC117, IMPDH2, B4GALT1, ZNF600, AGGF1, FREM1, FAM20A, CD48, TMEM131L, PRDX3, EPOR,
CADM2, TNFSF15, KIZ, AKNAD1, SLC20A1, PTBP2, MB, ABCA6, KIR2DL4, ZCCHC17, KIR2DS2, FOS, INHBB, PDIA3, APOL6, GABARAPL3, FERMT1, WBP4, IRAG1, ENSA, HDC, SLCO6A1, H3C14, SPCS1, DUSP11,
SMG1, MNDA, RHOU, GLUD2, IER2, GFPT2, TMEM51, KIR2DS5, MED23, SMARCA2, CYP20A1, PNRC2, H2AC4, RASSF2, KBTBD7, PDCD7, YES1, EFHC1, NAA16, SLC25A36, CPM, ENC1, CAPRIN2, ICAM1, MARVELD3,
PTPN11, FOXJ1, RAB6C, CYP1B1, AMY1B, CX3CR1, RAC2, GEMIN5, COPG1, UGGT1, SLC71A2, FTL, SNRPN, TMPRSS11D, PFDN6, ZNF652, PERP, PWWP3B, SPCS2, ZNF692, TRPM7, SLC30A6, CHN1, ROR1, LRP11,
GSPT1, RACK1, CA8, CYB5B, SNX17, MFSD12, GNL2, KRR1, HOXB8, CD9, TBC1D8B, BAIAP2L1, PLEKHA1, GPR65, FAM24A, KPNA3, AR, HIF1A, KIR2DS4, MAPKAP1, LPAR6, ZNF595, HCK, GNG12, GPX3,
CALM1, IPO7, CALML3, C5AR1, PTPN9, FCGR1BP, PAK4, EDAR, MPDZ, SHOC2, TSPAN13, MNS1, REG1A, RPS2, SCGB2A1, DUSP5, KRAS, ACTG1, PTP4A1, PBRM1, YWHAZ, SLC35E4, TOR1AIP2, SRP9, KIN,
SYNE2, CRYM, KIR2DL5B, CDC37, YBX3, FAM120A, STEAP2, PBDC1, NDUFAF6, ITGA6, QRFPR, RHOQ, SGCE, PRXL2C, ADD3, CMTM6, UNKL, CDC73, MTDH, BARHL2, UBE2Q2, BARD1, TSC22D1, DDR2, EWSR1,
EIF5AL1, TEX264, TSPAN3, HYLS1, AXIN2, ACAA2, EPHB4, ZNF462, GLYR1, ADH5, GLO1, CLMN, YY1, SLC7A7, DDR1, HSPB8, SETSIP, RO60, MRAP2, YY1AP1, LARP1, PLEK, NUP42, BMPR2, GGT6,
EIF4B, HNRNPF, CAP1, ACP3, LBH, SLC2A5, PASK, DNM1L, CCR2, FA2H, EGR2, APOBEC3D, AMY2B, HNMT, PLEKHH1, PDPK1, POLR1F, TAF1D, STAT1, CD14, RNF13, CDC40, ARL5A, IER3IP1, RBAK,
SPAG5, ZNF107, INSIG1, RALY, RPL29, TNPO2, FUS, PPP1CB, CEP350, SORD, ZMAT1, UNC50, RAB28, CACNA2D4, BIRC3, COPE, CCL4L1, NR2E3, EIF4A2, CFAP44, DR1, CFAP70, MSN, GBP2, CTBP2,
CCND1, NFIB, TMF1, ARL6IP6, OSTC, MPP1, ADAM9, H2BC5, H1-0, CAV2, CEP290, SOX17, GPX7, JAKMIP2, GUSB, MAP2K5, INPP5D, DPPA4, ATP1B1, PLPP5, PSMD11, ABCA7, APPL1, H1-10, NCF2,
GNB2, ARMC1, EPHA5, RAB6D, FBXL5, CXCR4, PLOD2, SCP2, PPIB, SUMO2, GET1, MID1IP1, DHCR24, PLK2, DERL1, CMTM3, MPP3, TRAM1, GBP5, CATSPER2, KIR2DS1, SPOP, ZNF236, LILRA3, ARHGAP5,
EHF, MED13, MAN2A2, ACTN3, FAM24B, MYLIP, GUCY1A1, ROCK2, GPD1L, PSMB2, DNAJC2, CCNI, PPP1R12A, USP4, NEDD9, ID3, ZNF800, LEPROT, PPP1R1A, PIGX, MTMR12, DSG2, KDM5B, C1QB, NPTN,
LRP12, PAPLN, POLDIP2, SLC39A1, CD83, NEK7, CAMKK2, MAP4K3, COIL, NREP, CCNG1, NEK3, PROS1, CYP2J2, CISH, ZNF467, SLC19A2, PIGH, TRAPPC8, SELE, PCDH7, DNM2, TPM4, CALU, TMCO1,
PLEKHF1, ANAPC16, MMD, SASH1, ATP1A3, ZNF397, PDE8B, BOD1L2, ZHX1, LILRB2, COX7A2L, TUG1, FGF22, SLC1A3, EIF1AY, IGF2R, WNT2, SELP, CMBL, PFN2, STK31, EPS8, BCL11A, KLHL20, LAIR1,
ZNF726, NBEA, CNKSR3, SRSF5, SORBS2, DIAPH2, KAZALD1, PLXNA2, LPCAT3, ZNF722, USP43, FXYD3, ELOVL5, ATP6V1D, ZNF426, LAMP2, SERPINI1, ADGRA2, TOGARAM1, GSTM2, SIRPA, NAPA, NSD3, DHPS, ALDH6A1,
RAB6A, ARL2, HDGF, LILRA6, HOXA13, GLUD1, SCOC, SRSF8, MTRF1L, PLS3, CCDC18, KIF26B, UACA, RCAN3, RBM7, RFC2, PTMA, TCF7L2, CYB561, AP3S2, SLC43A3, MICAL2, TMEM14A, RALB, SMIM14,
TUBA1A, CCNC, SREBF2, FLRT3, FYRD1, RGS2, ASRGL1, CHMP4BP1, GBP3, URI1, NKD1, RBMX2, ENPP5, EGR1, CHRNA4, PPP4R1, SP100, MARS2, NFIA, HLA-DMB, YARS1, GNA11, CRIM1, SLC9A6, APOBEC3F,
FUT1, REV1, SCMH1, PSMG2, USP13, RCAN1, NUCB2, ID2, UBE2L6, RPGRIP1, PAPSS1, SSH1, GAPDH, HLF, AIF1L, NDC80, SET, TCF7L1, ACADM, GALNTL5, CNN3, FAM177A1, BMPR1A, ZNF117, CD2,
BRCC3, EIF1AX, AIF1, PRSS38, ARHGAP45, MSMO1, SRGAP2, LMO4, FLVCR1, CRTAC1, CCL4, POLR2E, TXNDC12, TOPORS, OVGP1, LARP1B, ACSL1, SEC61A1, UCK2, ABCA8, KIR3DS1, KLRB1, LILRB1, ALDH3A2, ZC3H18,
CDK11A, SYAP1, TPMT, KRIT1, CLOCK, CDC42BPA, EIF3A, ELF2, CALML5, CCP110, KIR2DL1, FMR1, THSD1, IRF5, PDIA4, SRSF11, APBB1IP, ATP6V1G1, LYRM2, GIMAP8, SPRR1A, SYPL1, THEMIS2, GYG1, CCL18,
SLIT2, JMY, CES2, CXCL6, PIK3CA, GBP1, NPY1R, TMED2, MAP1LC3B2, IL1B, MILR1, TESMIN, SUOX, KIF21A, NME8, CCL3L3, GNB1, RHOBTB3, TUFM, LAMTOR3, ZNF493, SMARCC2, PIK3CB, ZNF507, HOXA10,
CD151, ARHGAP29, CEP112, RSRP1, AAMP, C8orf44-SGK3, PHLDA2, RCC1, MED1, H2AC19, MRPL3, TIPE2, PIM2, TLCD5, BOD1, PSAP, SLC17A5, ZNF708, CAPRIN1, CD47, EIF2AK4, BEND5, NEK1, BCAS1, HNRNPA2B1,
KIR2DL2, REL, APOBEC3H, CAP2, TNPO3, CXCL1, SEC24D, HEYL, CXCL5, GAREM1, PPIL6, ANKH, TTC7B, KRT7, UQCC2, RPL10L, ARID4B, COBLL1, RAD50, KDM2A, LILRA4, AP3D1, ASB9, FOXP1, NADK,
SOCS3, ZFAND6, KIR2DS3, H2BC26, MTF2, ERP27, NFKBIL1, TMBIM1, PACRGL, SCNN1A, P4HTM, SLC71A1, GGCT, LAMB1, RAB38, NDE1, TMC4, CD52, CFAP36, PLP1, CKB, PCDH11Y, REPS2, DUT, COMT,
SMIM3, LRP8, CKMT2, CTBS, GABARAPL1, KLHL13, POLI, SEC23B, DYRK3, SCML4, ACOT13, PRPS2, ZNF12, ABHD3, ZNF512, TGFB1I1, FDFT1, ID4, KLK6, RNPEP, TMED10, IFT52, PRRC2C, DNTTIP2, KIR3DL1,
ESRRA, ANXA6, RAB40A, PPP2CB, EPM2AIP1, PDPK2P, AQP3, RCN2, LINS1, CAMK2G, QSER1, BBX, VASP, TMEM135, PTCHD1, MRPL49, CMTM8, PDE6D, VAMP7, IER5, FLRT2, HNRNPAB, CALD1, TM4SF1, GNAQ,
NDUFS2, RAB31, AMY2A, KIR2DL3, FYTTD1, GON4L, HOXD10, PI4K2B, HMGCS2, TP53INP1, P4HA1, ARID5A, ARF4, GPC1, CDK2AP2, HNRNPR, ITGB1, ALDOA, MRPS23, SCGB2A2, H2AC20, TRAF3IP2, SRP72, RAB9B, FUNDC2,
CAV1, GLMP, MAP2, DEK, DNAH12, FOXO3, LILRA2, APOBEC3B, GRB10, DYNC1LI2, NECTIN3, ZNF268, CD24, ARPC1A, NIBAN1, RHBDF2, BTG1, KIAA0408, SPTBN1, CH25H, TSPAN11, AK3, RMDN2, LITAF, NEXN,
TVP23C, EIF4EBP2, LMNTD1, AMY1A, RGS1, TNFRSF21, CD53, CXCL3, KLF5, LIMA1, NDFIP1, EIF5A, ZFP36L2, ACTN1
